Organism: Mus musculus
Source: Enrichr library MGI Mammalian Phenotype Level 4 2024
Set type: genes associated with a phenotype
Resource: http://www.informatics.jax.org/

Genes (456):
2900026A02Rik, Abca1, Abcb11, Abcb5, Abhd11, Abi2, Ace2, Acer1, Aco1, Actn4, Adam15, Adam17, Adamtsl4, Adgrf1, Adgrl4, Adipor1, Adrb2, Adsl, Agpat3, Ahcyl1, Aif1, Aire, Akap13, Aktip, Alcam,
Ambra1, Ankrd13c, Aoc1, Ap1g1, Ap1s2, Aprt, Arap1, Arf3, Arhgap25, Arhgef11, Arhgef18, Arhgef2, Arid4b, Arl6ip1, Arrdc1, Arsk, Aspn, Asxl2, Tat, Atf3, Atg4b, Atg7, Atoh7, Atp1b1, Atp5mc2,
AU040320, Bace2, Bbs4, Bbs5, Bex1, Bicral, Birc6, Bltp1, Bmp4, Bnip3, C1ORF116, C1qtnf5, C22ORF23, C2ORF80, C3ORF70, Ca14, Cabp4, Cacna1f, Cacna2d4, Calb1, Calcoco1, Cant1, Casp2, Casp3, Cbs,
Cc2d2a, Ccbe1, Ccnd1, Cct5, Cd300a, Cd46, Cdc42, Cdhr1, Cdk5rap3, Cdkn1c, Cdkn2a, Cdnf, Celsr1, Cep135, Cfh, Chm, Chordc1, Chpf, Chrnd, Chsy1, Clca2, Clcc1, Cldn1, Clk1, Cln3,
Cln6, Cln8, Col18a1, Col27a1, Col4a1, Crb1, Crb2, Crx, Csnk1g2, Cst6, Cstf3, Cth, Ctsd, Cul4a, Cx3cr1, Cyb561a3, Ahrr, CYP4F11, Cyp4v3, Cyp7a1, Cyria, Dazap2, Dcaf8, Dicer1, Dis3,
Dixdc1, Dnajb11, Dpm3, Dscam, Dscaml1, Dtnbp1, Dyrk1b, Rho, Ebf2, Eef1d, Eif2b4, Eif2b5, Elk4, Ell2, Elovl2, Elovl4, Eml1, Endou, Enpp1, Epb41l5, Eps8l1, Erc2, Etfb, Evc2, Ezr,
Fa2h, Fam117b, Fam120a, Fam151b, Fam161a, Fam162a, Farp1, Fat3, Fbrsl1, Fbxl3, Fdx1, Fer, Fgf2, Fgfr1op2, Fmr1, Foxd1, Foxd2, Foxg1, Foxo3, Fscn2, Fubp1, G3bp1, Gabrg2, Galk2, Gapdh,
Gdf11, Gdf6, Gdi2, Gins4, Gja10, Gja8, Gje1, Glycam1, Gnat2, Gnb2, Gnb4, Gpatch3, Gpsm2, Grhl3, Grm8, Guca1a, GULOP, Hacd1, Hacd3, Hbs1l, Herc1, Hnf4a, Hsd17b1, Hsf1, Icam1,
Idh3b, Idi1, Idua, Ifi204, Ifi27, Il9r, Irf7, Itgb2, Itgb5, Jam2, Jcad, Jmjd6, Katnip, Kcnh3, Kdm2b, Kl, Klhl9, Klk13, Klk5, Lactb, Lama1, Lamb2, Lamc1, Lamp1, Nrl,
Lct, Lgr4, Limch1, Lmo1, Loxl1, Lpcat1, Lpgat1, Lpp, Lratd2, Lrp5, Lrrc51, Lyn, Lyst, Mab21l1, Mab21l2, Macrod2, Map3k1, Marcks, Marcksl1, Mei4, Meis1, Mertk, Mettl23, Mfrp, Mfsd8,
Mib2, Milr1, Mitf, Mmd, Mov10, Mpdz, Mpp4, Msi2, Mtf1, Myh10, Myo10, Nacc1, Naglu, Nav3, Nbas, Ncam1, Ncoa6, Ncor2, Nedd4l, Nell1, Neurod2, Nlrx1, Nmnat1, Nmt2, Npepps,
Nr1h2, Nr2e1, Nsdhl, Nsf, Nsrp1, Nub1, Oat, Opn1mw, Ostf1, Otx2, Pard3, Pax2, Pax6, Pde6b, Pdgfb, Pdhx, Pdss1, Penk, Pepd, Per2, Pfdn5, Pfkfb2, Phactr4, Phf20l1, Pias2,
Pign, Pitx3, Pkig, Plac8, Plxnc1, Podxl, Rbp4, Pou4f2, Ppat, Ppil1, Ppp1r13l, Ppp2r2b, Prc1, Prdm8, Prickle3, Primpol, Prnp, Prokr1, Prom1, Prom2, Prox1, Prph2, Ptf1a, Ptpn6, Pth,
Pxdn, Pygo2, Qars1, Rab11fip4, Rab5a, Rag1, Rapgef1, Rapgef2, Rasgrp4, Rbbp4, Rbl2, Rbm20, Rbp1, Rcn1, Rcc2, Rd3, Rdh10, Resp18, Retreg2, Retreg3, Rev3l, Rfx7, Robo3, Rom1, Rorb,
Rp1l1, Rpe65, Rpgr, Rpl24, Rs1, Rtbdn, Rxfp3, S100a14, S1pr3, Samd7, Sarnp, Satb2, Scrib, Secisbp2, Sema3e, Serpinc1, Sh3pxd2b, Shroom2, Sik3, Six1, Six6, Slc20a2, Slc24a5, Slc2a5, Slc38a10,
Slc39a8, Slc44a2, Slc44a3, Slc4a5, Slc6a6, Slc9a8, Slitrk6, Smoc1, Sod2, Sorbs2, Sorl1, Sox4, Spata7, Spns2, Spred1, Spred2, Spryd3, Sptssb, Spz1, Srd5a2, Stk35, Stk38, Stox2, Stra6, Strn4,
Stx5a, Sun1, Tbc1d8, Tcf4, Tead1, Tenm2, Thop1, Thsd7a, Timp3, Tlcd3b, Tmeff2, Tmem145, Tmem237, Tmem51, Tmem79, Tnks, TP53BP2, Traf7, Trdmt1, Trim39, Trim9, Trip13, Trp53, Tspan8, Ttll4,
Tulp1, Txnip, Tyr, Ube2d3, Ubr7, Ubtf, Unc119, Vangl2, Vldlr, Vps35, Vps36, Vsx2, Vwa8, Wipi1, Wiz, Wrnip1, Xpo4, Xrcc5, Yap1, Ydjc, Yju2, Ywhab, Ywhaq, Ywhaz, Zdhhc14,
Zdhhc16, Zdhhc5, Zfp329, Zfp422, Zfp830, Zscan10

Set: Abnormal Retina Morphology MP:0001325
